Organism: Caenorhabditis elegans
Source: Gene Ontology annotations
Aspect: biological process
Evidence codes: IGI genetic interaction; IMP mutant phenotype

Genes annotated directly (2):
- mig-23 (Nucleoside-diphosphatase mig-23): involved in, IGI with SGD:S000000768, SGD:S000000807 PMID:14688791; IMP PMID:14688791
- apy-1 (Apyrase apy-1): involved in, IGI with SGD:S000000768 PMID:18216284; IMP PMID:18216284

GO term: GDP catabolic process
The chemical reactions and pathways resulting in the breakdown of GDP, guanosine 5'-diphosphate.
Identifier: GO:0046712
Synonyms: GDP breakdown; GDP catabolism; GDP degradation
Parent terms: is a purine ribonucleotide catabolic process; is a purine ribonucleoside diphosphate catabolic process; is a GDP metabolic process
